Organism: Homo sapiens
Source: miEAA, NPInter mature

microRNAs (149):
- hsa-miR-214-3p
- hsa-miR-2054
- hsa-miR-372-3p
- hsa-miR-302b-3p
- hsa-miR-4297
- hsa-miR-32-3p
- hsa-miR-299-3p
- hsa-miR-203a-3p
- hsa-miR-29b-1-5p
- hsa-miR-29b-2-5p
- hsa-miR-649
- hsa-miR-520c-3p
- hsa-miR-3175
- hsa-miR-10b-3p
- hsa-miR-3134
- hsa-miR-875-3p
- hsa-miR-3121-3p
- hsa-miR-302c-3p
- hsa-miR-10a-3p
- hsa-miR-885-3p
- hsa-miR-892a
- hsa-miR-1909-3p
- hsa-miR-520b-3p
- hsa-miR-19b-2-5p
- hsa-miR-1225-3p
- hsa-miR-218-1-3p
- hsa-miR-16-2-3p
- hsa-miR-200b-3p
- hsa-miR-488-3p
- hsa-miR-92a-2-5p
- hsa-miR-520a-3p
- hsa-miR-92b-3p
- hsa-miR-153-3p
- hsa-miR-509-3p
- hsa-miR-600
- hsa-miR-130a-3p
- hsa-miR-195-3p
- hsa-miR-3202
- hsa-miR-3143
- hsa-miR-129-2-3p
- hsa-miR-2116-3p
- hsa-miR-200a-3p
- hsa-miR-373-3p
- hsa-miR-30c-1-3p
- hsa-miR-3185
- hsa-miR-545-3p
- hsa-miR-34a-3p
- hsa-miR-4326
- hsa-miR-4320
- hsa-miR-1243
- hsa-miR-200c-3p
- hsa-miR-4305
- hsa-miR-586
- hsa-miR-656-3p
- hsa-miR-193b-3p
- hsa-miR-210-3p
- hsa-miR-1178-3p
- hsa-miR-15b-3p
- hsa-miR-4282
- hsa-miR-513a-3p
- hsa-miR-302f
- hsa-miR-551b-3p
- hsa-miR-101-3p
- hsa-miR-576-3p
- hsa-miR-19a-3p
- hsa-miR-30b-3p
- hsa-miR-659-3p
- hsa-miR-374a-3p
- hsa-miR-550a-3p
- hsa-miR-149-3p
- hsa-miR-583
- hsa-miR-520d-3p
- hsa-miR-4277
- hsa-miR-30d-3p
- hsa-miR-361-3p
- hsa-miR-3201
- hsa-miR-625-3p
- hsa-miR-1913
- hsa-miR-323a-3p
- hsa-miR-4263
- hsa-miR-324-3p
- hsa-miR-1183
- hsa-miR-302a-3p
- hsa-miR-383-5p
- hsa-miR-486-3p
- hsa-miR-92a-1-5p
- hsa-miR-367-3p
- hsa-miR-491-3p
- hsa-miR-1261
- hsa-miR-30a-3p
- hsa-miR-95-3p
- hsa-miR-337-3p
- hsa-miR-520e-3p
- hsa-miR-1976
- hsa-miR-1205
- hsa-miR-522-3p
- hsa-miR-3148
- hsa-miR-1179
- hsa-miR-224-3p
- hsa-miR-655-3p
- hsa-miR-3173-3p
- hsa-miR-23c
- hsa-miR-433-3p
- hsa-miR-1226-3p
- hsa-miR-4293
- hsa-miR-548c-3p
- hsa-miR-664a-3p
- hsa-miR-494-3p
- hsa-miR-363-3p
- hsa-miR-493-3p
- hsa-miR-302e
- hsa-miR-380-3p
- hsa-miR-2115-3p
- hsa-miR-3167
- hsa-miR-19b-1-5p
- hsa-miR-376a-5p
- hsa-miR-23a-3p
- hsa-miR-429
- hsa-miR-582-3p
- hsa-miR-25-3p
- hsa-miR-1277-3p
- hsa-miR-577
- hsa-miR-1246
- hsa-miR-448
- hsa-miR-1284
- hsa-miR-802
- hsa-miR-509-3-5p
- hsa-miR-369-3p
- hsa-miR-30e-3p
- hsa-miR-4253
- hsa-miR-580-3p
- hsa-miR-2117
- hsa-miR-3150a-3p
- hsa-miR-302d-3p
- hsa-miR-590-3p
- hsa-miR-512-3p
- hsa-miR-186-3p
- hsa-miR-2052
- hsa-miR-374b-3p
- hsa-miR-103a-2-5p
- hsa-miR-762
- hsa-miR-185-3p
- hsa-miR-4310
- hsa-miR-490-3p
- hsa-miR-187-3p
- hsa-miR-23b-3p
- hsa-miR-107
- hsa-miR-548g-3p
- hsa-miR-3170

microRNA set: RAB7A
